Organism: Homo sapiens
Source: GenCC gene-disease validity submissions

Genes (1):
- AP1S2 (adaptor related protein complex 1 subunit sigma 2): moderate (x-linked, Ambry Genetics); strong (x-linked, Genomics England PanelApp); strong (x-linked, Labcorp Genetics (formerly Invitae)) PMID:17186471 PMID:17617514; supportive (x-linked, Orphanet) PMID:23756445; 3 more

Disease: syndromic X-linked intellectual disability 5
Identifier: MONDO:0010574
